Organism: Dictyostelium discoideum
Source: Gene Ontology annotations
Aspect: biological process
Evidence codes: IEA electronic annotation

Genes annotated directly (2):
- spg1 (small GTPase): involved in, IEA
- rblA (Rb-like protein): involved in, IEA

Further genes annotated to more specific terms (84):
adprt1A, anapc1, anapc11, anapc2, anapc3, anapc5, anapc6, anapc8, atr1, aurK, bub1, bub3, cdc25, cenB, cut5, DDB_G0268216, DDB_G0269744, DDB_G0270150, DDB_G0273201, DDB_G0273727, DDB_G0274195, DDB_G0276689, DDB_G0278255, DDB_G0278431, DDB_G0278845,
DDB_G0279111, DDB_G0279177, DDB_G0279223, DDB_G0279263, DDB_G0279597, DDB_G0283337, DDB_G0283749, DDB_G0284065, DDB_G0284139, DDB_G0284175, DDB_G0284227, DDB_G0284387, DDB_G0284731, DDB_G0285401, DDB_G0286065, DDB_G0286405, DDB_G0286539, DDB_G0287103, DDB_G0288147, DDB_G0288367, DDB_G0290275, DDB_G0290509, DDB_G0291133, DDB_G0291842, DDB_G0292142,
DDB_G0293300, DDB_G0295735, dotA, fhkB, fhkC, fhkD, fhkE, fttB, hus1, ifkB, ifkC, mad1, mps1, mre11, mus81, nat9, ndrC, ndrD, numA, pakA, prpf4B, psmE3, qkgA-1, qkgA-2, rac1A,
rac1B, racE, rad1, rad17, rad9, rapC, rasB, svkA, ube2c

GO term: regulation of cell cycle process
Any process that modulates a cellular process that is involved in the progression of biochemical and morphological phases and events that occur in a cell during successive cell replication or nuclear replication events.
Identifier: GO:0010564
Parent terms: is a regulation of cell cycle
Regulates: regulates cell cycle process
Child terms with annotated genes: regulation of mitotic nuclear division (15); negative regulation of cell cycle process (47); regulation of cytokinesis (14); regulation of cytokinetic process (1); regulation of meiotic nuclear division (1); regulation of centrosome cycle (3); regulation of chromosome segregation (20); positive regulation of cell cycle process (11); regulation of spindle organization (2); regulation of cell cycle phase transition (60)
